# RAPH1

Organism: Homo sapiens
Source: Harmonizome dataset Pathway Commons Protein-Protein Interactions
Set type: interacting protein
Association: protein-protein associations from low-throughput or high-throughput protein-protein interaction data
Measurement: association by data aggregation

Ras association (RalGDS/AF-6) and pleckstrin homology domains 1.  (NCBI Entrez Gene Database, 65059)

Genes (8):
DNMBP, ELAVL1, ENAH, PHB1, SH3KBP1, SIAH1, UBC, VASP

Link: http://www.ncbi.nlm.nih.gov/gene/65059
